# monoatomic anion channel activity

Organism: Bos taurus
Source: Gene Ontology annotations
Aspect: molecular function
Evidence codes: IEA electronic annotation

Enables the energy-independent facilitated diffusion of a monoatomic anion through a transmembrane aqueous pore or channel.

Genes annotated directly (3):
- MCOLN1 (mucolipin TRP cation channel 1): enables, IEA
- SLC26A7 (solute carrier family 26 member 7): enables, IEA
- SLC1A1 (solute carrier family 1 member 1): enables, IEA

Further genes annotated to more specific terms (62):
A0A3Q1MAH7, ANO1, ANO2, ANO5, ANO8, BEST1, BEST2, BEST3, BEST4, CFTR, CLCA1, CLCA2, CLCA3, CLCA4, CLCC1, CLCN1, CLCN2, CLCN3, CLCN4, CLCN5, CLCN6, CLCN7, CLCNK, CLIC1, CLIC2,
CLIC4, CLIC5, GABRA1, GABRA3, GABRA5, GABRB1, GABRB2, GABRB3, GABRG2, GABRP, GABRQ, GABRR2, GABRR3, GLRA1, GLRA3, GLRA4, GLRB, GPHR, LOC784768, LRRC8A, LRRC8B, LRRC8C, LRRC8E, PACC1, SLC17A3,
SLC17A6, SLC17A7, SLC26A11, SLC26A8, TMC4, TMEM87A, TTYH1, TTYH2, TTYH3, VDAC1, VDAC2, VDAC3

Identifier: GO:0005253
Parent terms: is a monoatomic ion channel activity; is a monoatomic anion transmembrane transporter activity
Child terms with annotated genes: volume-sensitive anion channel activity (7); chloride channel activity (52); voltage-gated monoatomic anion channel activity (15); ligand-gated monoatomic anion channel activity (30)
